Compound: PD231934
Species: Homo sapiens
Database: Probes & Drugs

Targets (5):
- TSHR (thyroid stimulating hormone receptor): biochemical pActivity 4.6
- ALDH1A1 (aldehyde dehydrogenase 1 family member A1): biochemical pActivity 4.7
- MAPK1 (mitogen-activated protein kinase 1): biochemical pActivity 4.6
- HSD17B10 (hydroxysteroid 17-beta dehydrogenase 10): biochemical pActivity 5.4
- ALOX15 (arachidonate 15-lipoxygenase): biochemical pActivity 4.7
